mast cell homeostasis
Sus scrofa, Gene Ontology annotations

The process of regulating the proliferation and elimination of mast cells such that the total number of mast cells within a whole or part of an organism is stable over time in the absence of an outside stimulus.

Identifier: GO:0033023
Parent terms: is a leukocyte homeostasis; is a myeloid cell homeostasis
Aspect: biological process
Evidence codes: IEA electronic annotation

Genes annotated directly (1):
- SLC15A4 (solute carrier family 15 member 4): involved in, IEA
